MP_IMPAIRED_OVARIAN_FOLLICULOGENESIS
Mus musculus, MSigDB 2026.2.Mm, Mammalian Phenotype Ontology

a block in the formation of the spherical ovum in the ovary

Exact source: MP:0001129

Members (61):
Aqp4 Atr Bmp15 Cdkn1b Cebpb Cga Cpeb3 Crybb2 Cyp19a1 E330023G01Rik Esr1 Esr2 Fads2 Fancc Fancl Fhl2 Fos Foxc1 Foxl2 Foxo3 Fshb Fshr Ggt1 Ghr Gja1
Gnrh1 Gnrhr Hmmr Il33 Immp2l Irs2 Kit Kitl Lats1 Lfng Lhcgr Lhx8 Mcm8 Nhlh2 Nobox Nr2c2 Ntrk2 Prkaa1 Prokr2 Redic1 Rfwd3 Scai Smad3 Sod1 Sohlh1
Sohlh2 Spo11 Taf4b Tbpl2 Tmco1 Trip13 Uchl1 Vrk1 Wdr11 Wt1 Ybx2
